lipid homeostasis
Saccharomyces cerevisiae S288C, Gene Ontology annotations

Any process involved in the maintenance of an internal steady state of lipid within an organism or cell.

Identifier: GO:0055088
Parent terms: is a chemical homeostasis
Child terms with annotated genes: fatty acid homeostasis (3); acylglycerol homeostasis (4); phospholipid homeostasis (14); sterol homeostasis (6); intracellular sphingolipid homeostasis (12)
Aspect: biological process
Evidence codes: IBA biological aspect of ancestor; IDA direct assay; IEA electronic annotation; IGI genetic interaction; IMP mutant phenotype

Genes annotated directly (11):
- APQ12 (Apq12p): involved in, IGI with ARE1, ARE2 PMID:20016074; IGI with NEM1 PMID:20016074; IGI with MGA2 PMID:20016074; IGI with SPT23 PMID:20016074; 7 more
- BRL1 (Brl1p): involved in, IGI with ELO2 PMID:26432634; IGI with APQ12 PMID:26432634; IGI with MGA2 PMID:26432634; IGI with SPT23 PMID:26432634; 7 more
- BRR6 (Brr6p): involved in, IGI with SPO7 PMID:20016074; IGI with ELO2 PMID:20016074; IGI with ARE1, ARE2 PMID:20016074; IGI with APQ12 PMID:20016074; 14 more
- CQD2 (Cqd2p): involved in, IGI with MCP1 PMID:23781023; IBA
- CRG1 (S-adenosylmethionine-dependent methyltransferase): involved in, IMP PMID:22028670
- IST2 (Ist2p): involved in, IGI with CHO1, PSD1, SEC23 PMID:41474610; IMP PMID:41474610
- LDH1 (triacylglycerol lipase): involved in, IMP PMID:21478434
- LPL1 (putative hydrolase): involved in, IMP PMID:25014274
- MCP1 (Mcp1p): involved in, IGI with CQD2 PMID:23781023; IEA; IBA
- PHO85 (cyclin-dependent serine/threonine-protein kinase PHO85): involved in, IDA PMID:31678512
- UIP4 (Uip4p): acts upstream of or within, IMP PMID:41757620

Genes annotated directly: involved in, IBA (7):
ALE2, CLD1, ECM18, ICT1, SCS3, TDA4, YFT2

Further genes annotated to more specific terms (37):
- SAC1 (phosphatidylinositol-3-phosphatase SAC1)
- DGA1 (diacylglycerol O-acyltransferase)
- VPS51 (Vps51p)
- LOA1 (lysophosphatidic acid acyltransferase LOA1)
- TCB2 (tricalbin)
- VPS53 (Vps53p)
- PDR18 (ATP-binding cassette multidrug transporter PDR18)
- LCB1 (serine C-palmitoyltransferase LCB1)
- OSH6 (oxysterol-binding protein OSH6)
- MDM34 (ERMES complex subunit MDM34)
- ORM1 (sphingolipid homeostasis protein ORM1)
- LCB2 (serine C-palmitoyltransferase LCB2)
- MDM1 (Mdm1p)
- GNP1 (glutamine permease GNP1)
- FUN14 (Fun14p)
- TCB1 (tricalbin)
- MDM12 (ERMES complex subunit MDM12)
- SEI1 (seipin)
- VPS52 (Vps52p)
- HOI1 (lipid homeostasis maintenance protein HOI1)
- SET1 (histone methyltransferase SET1)
- TSC3 (Tsc3p)
- LRO1 (phospholipid:diacylglycerol acyltransferase)
- FMP27 (Fmp27p)
- ORM2 (sphingolipid homeostasis protein ORM2)
- MGA2 (Mga2p)
- MDM10 (Mdm10p)
- CQD1 (Cqd1p)
- SPT23 (Spt23p)
- MMM1 (ERMES complex subunit MMM1)
- CSF1 (Csf1p)
- SPF1 (ion-transporting P-type ATPase SPF1)
- TCB3 (Tcb3p)
- PHM8 (bifunctional nucleotidase/lysophosphatidic acid phosphatase)
- ASG1 (Asg1p)
- GEM1 (ERMES complex Ca(2+)-binding regulatory GTPase GEM1)
- VPS54 (Vps54p)
